Organism: Homo sapiens
Source: Enrichr library Virus-Host PPI P-HIPSTer 2020
Set type: human proteins that interact, or are predicted to interact, with a virus or viral protein
Resource: http://phipster.org/

Genes (16):
STAT1, SFN, AP2A1, CTNNB1, YWHAG, PFAS, YWHAQ, YWHAE, YWHAZ, YWHAH, GRB2, NPM1, DIAPH1, YWHAB, BRCA1, SRPK2

Gene list: Human bocavirus 2 VP1
